Transcription factor: ZNF554 (zinc finger protein 554)
Species: Homo sapiens
Database: ChEA3 tissue library, other lower GI
Content: genes co-expressed with the factor in samples of this tissue

Co-expressed genes (300):
C15orf40, PRXL2C, ZNF556, MRPS17P1, DNAJC7, NMNAT1, MGC2752, SLC35E3, GFOD2, ZBTB8A, AP1M1, TRIM16L, RBM22P2, C5AR2, TSLIG3C, NRDE2, YIPF4, CHST12, POLR1G, OPA3, PEX26, ZBTB8B, STAG3L2, SAG, MTND4P30,
CWC25, CACNA1A, C4orf36, SLC35E1, TRAPPC5, DHODH, UPF2, GDPGP1, RASGRP4, XPNPEP3, LARP1B, ZNF8, SCAND2P, ZNF7, TRIM72, ZDHHC24, DFFA, FEM1A, TRUB2, DDX51, SPRYD4, STAG3L3, WDR31, CMB9-22P13.1, SLC4A1,
HINFP, TMEM192, POLR2J3, CICP27, BNIPL, PTGES3L, ZNF665, SH2D3A, GBP1P1, METTL2B, TRAPPC2, KLHL30, SYTL1, SYAP1, SHOX, P2RX5-TAX1BP3, TLCD2, RP11-648O15.1, SNX22, TMEM105, EIF5B, HSPA4L, DOCK8-AS1, MTO1, LTBR,
RP11-570L14.1, GEMIN6, PHACTR4, PUS1, CATSPERG, BORCS8, MEMO1, HMGB1P5, DYNC1I2, RP11-566K19.12, KNOP1, CD200, GTF2IRD2, FRMPD1, NSRP1, PGBD4, PNPT1, RASGRP3, MTDH, ZNF382, ORAI2, E2F3P2, SELENOS, RPL7L1, GPAA1P2,
IHO1, CERS5, CTRC, RPL32P3, MCF2L2, DNAAF1, SMARCA4, ZNF567, KLHDC4, CEP104, RASEF, AC074019.2, SLC36A2, ST18, ZNF835, FTLP6, PIDD1, RSPH3, RNPC3, ZNF793, AC016712.1, FCRL2, C12orf43, ZNF500, RP11-229P13.2,
MPLKIP, METTL21A, LRTOMT, SFSWAP, FBXO27, TSPAN10, TMEM213, GATD1, AHI1, ORC6, METAP2, ZNF26, WDR70, FBXL18, PRRG3, GIGYF2, AP006285.1, AP006285.2, HEMK1, NMT2, ZNF688, ERICH1, KIF6, TUBGCP2, SYF2,
RPS6P20, LDHBP1, MAPK9, ANKRD11, NANOG, YTHDC1, EBPL, ELAVL1, BRD3, CCR4, DRAXIN, OR7D2, CACNG8, IFT54, SPATA31A7, DDX50P1, AC069542.1, NMT1, RIPPLY3, GADD45GIP1, FAM133B, KLK11, TCF23, TCF25, ZC3H12D,
VMAC, KIN, SDCCAG8, VPS53, ZPR1, CA5A, FCAR, GNPTG, RP11-358L22.2, DYNC2I1, SLC27A5, MMACHC, AAK1, NARF, TRIM73, CYP4F8, PMS2P1, RAD9A, TMEM161B, ZNF383, CNR2, BRD4, RP11-2I17.1, LRRFIP1P1, NPFFR1,
ATP5ME, ECD, SFI1, CYP1A2, DMWD, RP11-286N22.8, RP4-701O16.5, LIN52, CDK11A, RP11-307A17.2, NKAP, KCNK6, DUSP28, ZRSR2, C3orf62, HNRNPM, HCAR1, AACS, MRPL41, MPHOSPH8, SNRNP27, CDHR4, ABCF1, CHAF1B, IGHVII-30-43,
APBA3, C17orf75, DISP2, PFDN1, ID1, ZNF506, MRPS5, CRX, CWF19L2, EIF3J, KCNJ5, SLC9A4, SGO2, OR7E53P, MITD1, AC025335.1, ANKRD13D, EMX2, KCNJ14, LA16C-431H6.6, TRIM41, CFAP97D1, DDX46, GARRE1, FRG1HP,
PI4KB, DDX27, MTFMT, SCIMP, MRNIP, POLN, MYT1L, GGCX, PCDHB1, RDH13, CFDP1, SNRNP35, ZNF396, OSBPL9P1, SEMA4F, ZBTB25, PSPN, CH17-39B16.2, WHAMM, TBCCD1, ZNF101, ZMYND8, PSMC1P11, ANAPC16, NUGGC,
IMP3P1, OR5AP2, ANKS3, OR2AH1P, RP11-1134I14.6, MPV17L, RP11-483E23.2, KRTAP10-1, NDUFV3, CCL5, SCRG1, ABCB5, SNUPN, OR10J2P, RFC1, AC073065.3, RP11-17M15.4, ZNF766, FAAP20, HNRNPA1P40, RSRC1, RP11-567B20.2, UBXN11, IFT20, RPAIN
